# humeral crossvein

Organism: Drosophila melanogaster
Source: FlyBase phenotype annotations (phenotypic class, or the anatomical structure affected)

Crossvein that connects the proximal anterior wing margin (proximal costal vein) and the subcostal vein (Ferris, 1950; Fabian et al., 2016).

Genes whose perturbation gives this phenotype (1):
- wg (wingless): wg<spd-fg> PMID:8674417

Identifier: FBbt:00004766
Synonyms: HCV; humeral cross-vein
Parent terms: is a crossvein
